# DYNLT3

Organism: Homo sapiens
Source: miEAA, miRTarBase mature

microRNAs (8):
- hsa-miR-30d-5p
- hsa-miR-92a-3p
- hsa-miR-30e-5p
- hsa-miR-30a-5p
- hsa-miR-32-5p
- hsa-miR-30c-5p
- hsa-miR-92b-3p
- hsa-miR-30b-5p
